cellular response to dopamine
Homo sapiens, Gene Ontology annotations

Any process that results in a change in state or activity of a cell (in terms of movement, secretion, enzyme production, gene expression, etc.) as a result of a dopamine stimulus.

Identifier: GO:1903351
Parent terms: is a cellular response to catecholamine stimulus; is a response to dopamine
Child terms with annotated genes: serotonin receptor signaling pathway (15); G protein-coupled dopamine receptor signaling pathway (19); beta-arrestin-dependent dopamine receptor signaling pathway (5)
Aspect: biological process
Evidence codes: IDA direct assay; IEA electronic annotation; IMP mutant phenotype; TAS traceable author statement

Genes annotated directly (6):
- ABL1 (ABL proto-oncogene 1, non-receptor tyrosine kinase): involved in, TAS PMID:24522549
- LRRK2 (leucine rich repeat kinase 2): involved in, IMP PMID:23628791
- PRKN (parkin RBR E3 ubiquitin protein ligase): involved in, TAS PMID:23626584
- SIN3A (SIN3 transcription regulator family member A): involved in, IEA
- SULT1A3 (sulfotransferase family 1A member 3): involved in, IMP PMID:24136195
- TGM2 (transglutaminase 2): involved in, IDA PMID:32273471

Further genes annotated to more specific terms (36):
- ADCY6 (adenylate cyclase 6)
- AKT1 (AKT serine/threonine kinase 1)
- ARRB2 (arrestin beta 2)
- DRD1 (dopamine receptor D1)
- DRD2 (dopamine receptor D2)
- DRD3 (dopamine receptor D3)
- DRD4 (dopamine receptor D4)
- DRD5 (dopamine receptor D5)
- FLNA (filamin A)
- GNA11 (G protein subunit alpha 11)
- GNA14 (G protein subunit alpha 14)
- GNAI1 (G protein subunit alpha i1)
- GNAL (G protein subunit alpha L)
- GNAO1 (G protein subunit alpha o1)
- GNAS (GNAS complex locus)
- GNB1 (G protein subunit beta 1)
- GNB5 (G protein subunit beta 5)
- GNG2 (G protein subunit gamma 2)
- GSK3A (glycogen synthase kinase 3 alpha)
- GSK3B (glycogen synthase kinase 3 beta)
- HTR1A (5-hydroxytryptamine receptor 1A)
- HTR2A (5-hydroxytryptamine receptor 2A)
- HTR2B (5-hydroxytryptamine receptor 2B)
- HTR2C (5-hydroxytryptamine receptor 2C)
- HTR3A (5-hydroxytryptamine receptor 3A)
- HTR3B (5-hydroxytryptamine receptor 3B)
- HTR3C (5-hydroxytryptamine receptor 3C)
- HTR3D (5-hydroxytryptamine receptor 3D)
- HTR3E (5-hydroxytryptamine receptor 3E)
- HTR4 (5-hydroxytryptamine receptor 4)
- HTR6 (5-hydroxytryptamine receptor 6)
- HTR7 (5-hydroxytryptamine receptor 7)
- PTGER1 (prostaglandin E receptor 1)
- RGS9 (regulator of G protein signaling 9)
- SLC1A1 (solute carrier family 1 member 1)
- SLC6A4 (solute carrier family 6 member 4)
